chorea, childhood-onset, with psychomotor retardation
Homo sapiens, GenCC gene-disease validity submissions

Identifier: MONDO:0014839

Genes (1):
- GPR88 (G protein-coupled receptor 88): limited (autosomal recessive, Ambry Genetics); limited (unknown, Labcorp Genetics (formerly Invitae)) PMID:26188600 PMID:27123486
